primary ovarian insufficiency 14
Homo sapiens, Alliance of Genome Resources disease annotations

A primary ovarian insufficiency that has material basis in homozygous mutation in the GDF9 gene on chromosome 5q31.

Identifier: DOID:0080871
Synonyms: POF14; premature ovarian failure 14
Parent terms: is a autosomal recessive disease; is a primary ovarian insufficiency
Evidence codes: IAGP association of genotype and phenotype

Associated genes (1):
- GDF9 (growth differentiation factor 9): implicated, IAGP
